Relations of Homo sapiens LRRTM3 in MSigDB transcription factor motif sets, through Pathway Commons

LRRTM3 has its expression controlled by ATF2; ATP12A; BACH1; CEBPA; CEBPB; EBF2; ESRRA; FOXA1; FOXD3; FOXJ2; FOXO4; GATA1; GATA4; HNF1A; HNF4A; HOXA4; JUN; LEF1; MECOM; MEIS1; MYOD1; NF1; NFE2L1; NFIL3; NKX2-1.
LRRTM3 has its expression controlled by NR1H4; NR3C1; PGR; PITX2; POU2F1; POU3F2; REPIN1; SMAD1; SOX5; TBP; TCF4; TP53; UBP1; ZBTB18; ZEB1; ZHX2; ZIC2; ZIC3.